Saccharolobus solfataricus P2: curated Gene Ontology annotations
Source: UniProt-GOA
Evidence codes: EXP inferred from experiment; IDA direct assay; IPI physical interaction; ISS sequence or structural similarity

2,5-dioxovalerate dehydrogenase (NADP+) activity (molecular function, GO:0047533)
- dopDH (2,5-dioxopentanoate dehydrogenase): enables, EXP PMID:16849334

2-dehydro-3-deoxy-6-phosphogalactonate aldolase activity (molecular function, GO:0008674)
- eda (2-dehydro-3-deoxy-phosphogluconate/2-dehydro-3-deoxy-6-phosphogalactonate aldolase): enables, IDA PMID:15869466

2-dehydro-3-deoxy-phosphogluconate aldolase activity (molecular function, GO:0008675)
- eda: enables, IDA PMID:15869466

2-dehydro-3-deoxygalactonokinase activity (molecular function, GO:0008671)
- kdgK (2-dehydro-3-deoxygluconokinase/2-dehydro-3-deoxygalactonokinase): enables, IDA PMID:16794308

2-dehydro-3-deoxygluconokinase activity (molecular function, GO:0008673)
- kdgK: enables, IDA PMID:16794308

2-isopropylmalate synthase activity (molecular function, GO:0003852)
- leuA (2-isopropylmalate synthase): enables, ISS

3'-5' DNA helicase activity (molecular function, GO:0043138)
- herA (DNA double-strand break repair helicase HerA): enables, EXP PMID:22135300
- MCM (Minichromosome maintenance protein MCM): enables, EXP PMID:19073923; enables, EXP PMID:16116441
- SSO0112 (ATP-dependent helicase Lhr-Core): enables, IDA PMID:17683280

4 iron, 4 sulfur cluster binding (molecular function, GO:0051539)
- cas4 (CRISPR-associated exonuclease Cas4): enables, IDA PMID:24171432

4-alpha-D-(1->4)-alpha-D-glucanotrehalose trehalohydrolase activity (molecular function, GO:0033942)
- treZ (Malto-oligosyltrehalose trehalohydrolase): enables, EXP PMID:18563901

5'-3' DNA helicase activity (molecular function, GO:0043139)
- herA: enables, EXP PMID:25420454; enables, EXP PMID:26560692; enables, EXP PMID:22135300

5'-3' RNA polymerase activity (molecular function, GO:0034062)
- rpo13 (DNA-directed RNA polymerase subunit Rpo13): enables, ISS

ATP binding (molecular function, GO:0005524)
- kdgK: enables, IDA PMID:19018105

ATP hydrolysis activity (molecular function, GO:0016887)
- herA: enables, EXP PMID:25420454; enables, EXP PMID:22135300
- MCM: enables, EXP PMID:19073923; enables, EXP PMID:11821426; enables, EXP PMID:12966100
- cdc6-2 (ORC1-type DNA replication protein 2): enables, EXP PMID:12966100
- SSO0112: enables, IDA PMID:17683280; enables, EXP PMID:22722926

CTP synthase activity (molecular function, GO:0003883)
- pyrG (CTP synthase): enables, EXP PMID:21301086

D-aminoacyl-tRNA deacylase activity (molecular function, GO:0051499)
- dtdA (D-aminoacyl-tRNA deacylase): enables, EXP PMID:16844682

D-arabinose 1-dehydrogenase (NADP+) activity (molecular function, GO:0106271)
- araDH (D-arabinose 1-dehydrogenase (NADP(+))): enables, EXP PMID:17610898; enables, EXP PMID:16849334

D-tyrosyl-tRNA(Tyr) deacylase activity (molecular function, GO:0051500)
- dtdA: enables, EXP PMID:16844682

DNA binding (molecular function, GO:0003677)
- SSO0112: enables, IDA PMID:17683280

DNA topoisomerase type I (single strand cut, ATP-independent) activity (molecular function, GO:0003917)
- topA (DNA topoisomerase 3): enables, EXP PMID:22722926; enables, EXP PMID:29253195

DNA/DNA annealing activity (molecular function, GO:1990814)
- SSO0112: enables, IDA PMID:17683280

GTPase activity (molecular function, GO:0003924)
- eif2g (Translation initiation factor 2 subunit gamma): enables, EXP PMID:25690901

L-aspartate oxidase activity (molecular function, GO:0008734)
- nadB (L-aspartate oxidase): enables, ISS

L-malate dehydrogenase (NAD+) activity (molecular function, GO:0030060)
- mdh (Malate dehydrogenase): enables, ISS

NAD binding (molecular function, GO:0051287)
- gapN-3 (NAD(P)-dependent glyceraldehyde-3-phosphate dehydrogenase): enables, ISS

NADP binding (molecular function, GO:0050661)
- gapN-3: enables, ISS

S-adenosyl-L-methionine binding (molecular function, GO:1904047)
- SSO0551 (16S rRNA aminocarboxypropyltransferase): enables, IDA PMID:27084949

S-methyl-5-thioadenosine phosphorylase activity (molecular function, GO:0017061)
- SSO2706 (Purine nucleoside phosphorylase): enables, EXP PMID:15819883; enables, EXP PMID:7929153

adenosylmethionine decarboxylase activity (molecular function, GO:0004014)
- SSO0536 (Arginine decarboxylase proenzyme): NOT enables, IDA PMID:18650422
- speH (S-adenosylmethionine decarboxylase proenzyme): enables, IDA PMID:18650422

alpha-1,4-glucosidase activity (molecular function, GO:0004558)
- malA (Alpha-glucosidase): enables, ISS

aminoacyl-tRNA deacylase activity (molecular function, GO:0002161)
- thrS-cat (Threonine--tRNA ligase catalytic subunit): NOT enables, IDA PMID:15240874
- alaXM (Alanyl-tRNA editing protein AlaX-M): enables, IDA PMID:14663147
- thrS-ed (Threonine--tRNA ligase editing subunit): enables, IDA PMID:15240874

amylo-alpha-1,6-glucosidase activity (molecular function, GO:0004135)
- treX (Glycosyl hydrolase family 13 catalytic domain-containing protein): enables, IDA PMID:18703518

arabinonate dehydratase activity (molecular function, GO:0047675)
- araD (Arabinonate dehydratase): enables, IDA PMID:16849334

arginine decarboxylase activity (molecular function, GO:0008792)
- SSO0536: enables, EXP PMID:18650422

beta-D-glucose oxidase activity (molecular function, GO:0046562)
- treX: enables, IDA PMID:18703518

crossover junction DNA endonuclease activity (molecular function, GO:0008821)
- hje (Crossover junction endodeoxyribonuclease Hje): enables, EXP PMID:15921693
- hjc (Crossover junction endodeoxyribonuclease Hjc): enables, EXP PMID:17011573

fumarate hydratase activity (molecular function, GO:0004333)
- fumC (Fumarate hydratase class II): enables, IDA PMID:2124611

galactonate dehydratase activity (molecular function, GO:0008869)
- gad (D-gluconate/D-galactonate dehydratase): enables, IDA PMID:15474024; enables, EXP PMID:15509194

gluconate dehydratase activity (molecular function, GO:0047929)
- gad: enables, IDA PMID:15509194; enables, EXP PMID:15474024

glyceraldehyde-3-phosphate dehydrogenase (NADP+) (non-phosphorylating) activity (molecular function, GO:0008886)
- gapN-3: enables, IDA PMID:15869466

glycerol kinase activity (molecular function, GO:0004370)
- glpK2 (Glycerol kinase 2): enables, ISS
- glpK1 (Glycerol kinase 1): enables, ISS

hexaprenyl diphosphate synthase (geranylgeranyl-diphosphate specific) activity (molecular function, GO:0052922)
- gdS-2 (Hexaprenyl pyrophosphate synthase): enables, IDA PMID:11790729; enables, EXP PMID:16291686

homocitrate synthase activity (molecular function, GO:0004410)
- SSO0977 (Homocitrate synthase): enables, ISS

hydro-lyase activity (molecular function, GO:0016836)
- kdaD (2-dehydro-3-deoxy-D-arabinonate dehydratase): enables, IDA PMID:16849334

identical protein binding (molecular function, GO:0042802)
- albA1 (DNA/RNA-binding protein Alba 1): enables, IPI with UniProtKB:P60849 PMID:16004869
- MCM: enables, IPI with UniProtKB:Q9UXG1 PMID:16116441; enables, IPI with UniProtKB:Q9UXG1 PMID:16485022; enables, IPI with UniProtKB:Q9UXG1 PMID:19073923
- thsB (Chaperonin subunit beta): enables, IPI with UniProtKB:Q9V2T8 PMID:26853941

lipoate synthase activity (molecular function, GO:0016992)
- lipA (Lipoyl synthase): enables, EXP PMID:16500612

magnesium ion binding (molecular function, GO:0000287)
- araD: enables, IDA PMID:16849334
- kdaD: enables, IDA PMID:18448118
- ppcA (Phosphoenolpyruvate carboxylase): enables, IDA PMID:15516590

manganese ion binding (molecular function, GO:0030145)
- cas4: enables, IDA PMID:24171432

metallopeptidase activity (molecular function, GO:0008237)
- tldD (Zinc metalloprotease TldD homolog): enables, IDA PMID:22950735

nucleotide binding (molecular function, GO:0000166)
- kdgK: enables, IDA PMID:19018105

phosphoenolpyruvate carboxylase activity (molecular function, GO:0008964)
- ppcA: enables, IDA PMID:15516590

protein N-terminal-serine acetyltransferase activity (molecular function, GO:1990189)
- ard1 (N-alpha-acetyltransferase): enables, EXP PMID:23959863; enables, EXP PMID:25728374; enables, EXP PMID:17511810

protein binding (molecular function, GO:0005515)
- rrp41 (Exosome complex component Rrp41): enables, IPI with UniProtKB:Q9UXC0 PMID:15951817
- albA2 (DNA/RNA-binding protein Alba 2): enables, IPI with UniProtKB:P60849 PMID:16004869
- rpo11 (DNA-directed RNA polymerase subunit Rpo11): enables, IPI with UniProtKB:P95989 PMID:18235446
- SSO0287 (RNase L inhibitor): enables, IPI with UniProtKB:Q97W96 PMID:21292982
- herA: enables, IPI with UniProtKB:Q97WH1 PMID:25447518
- rpo1N (DNA-directed RNA polymerase subunit Rpo1N): enables, IPI with UniProtKB:Q3V4R7 PMID:27882920
- albA1: enables, IPI with UniProtKB:Q97ZF4 PMID:16004869
- MCM: enables, IPI with UniProtKB:Q9UXG0 PMID:16485022
- SSO0295 (Cell division control protein 45 homolog): enables, IPI with UniProtKB:Q97Z82 PMID:16485022
- gins15 (DNA replication complex GINS protein Gins15): enables, IPI with UniProtKB:Q980J6 PMID:16485022; enables, IPI with UniProtKB:Q9UXG0 PMID:16485022
- rpo3 (DNA-directed RNA polymerase subunit Rpo3): enables, IPI with UniProtKB:Q980K0 PMID:18235446
- nurA (DNA double-strand break repair nuclease NurA): enables, IPI with UniProtKB:Q97WG8 PMID:25447518
- priS (DNA primase small subunit PriS): enables, IPI with UniProtKB:Q9UWW1 PMID:16273105; enables, IPI with UniProtKB:Q9UWW1 PMID:16485022
- cdc6-1 (ORC1-type DNA replication protein 1): enables, IPI with UniProtKB:P26811 PMID:19416914
- dpo1 (DNA polymerase 1): enables, IPI with UniProtKB:Q97WM8 PMID:19416914; enables, IPI with UniProtKB:Q980N4 PMID:19416914; enables, IPI with UniProtKB:Q9UXF8 PMID:19416914
- priL (DNA primase large subunit PriL): enables, IPI with UniProtKB:Q97Z83 PMID:16273105; enables, IPI with UniProtKB:Q97Z83 PMID:16485022; enables, IPI with UniProtKB:Q9UXG0 PMID:16485022
- flpA (Fibrillarin-like rRNA/tRNA 2'-O-methyltransferase): enables, IPI with UniProtKB:Q97ZH3 PMID:19666563; enables, IPI with UniProtKB:Q97ZH3 PMID:21270896
- thsB: enables, IPI with UniProtKB:Q9V2S9 PMID:26853941
- cdc6-3 (ORC1-type DNA replication protein 3): enables, IPI with UniProtKB:P26811 PMID:19416914
- cdc6-2: enables, IPI with UniProtKB:P26811 PMID:19416914
- rrp42 (Exosome complex component Rrp42): enables, IPI with UniProtKB:Q9UXC2 PMID:15951817
- thsA (Chaperonin subunit alpha): enables, IPI with UniProtKB:Q9V2T8 PMID:26853941
- eif2a (Translation initiation factor 2 subunit alpha): enables, IPI with UniProtKB:Q980A5 PMID:16407071; enables, IPI with UniProtKB:Q980A5 PMID:18000047
- prf1 (Peptide chain release factor subunit 1): enables, IPI with UniProtKB:Q980K5 PMID:21292982
- eif2g: enables, IPI with UniProtKB:Q97Z79 PMID:16407071; enables, IPI with UniProtKB:Q97Z79 PMID:18000047
- SSO0939 (Nop domain-containing protein): enables, IPI with UniProtKB:P58032 PMID:19666563; enables, IPI with UniProtKB:P58032 PMID:21270896

protein homodimerization activity (molecular function, GO:0042803)
- treX: enables, IDA PMID:18703518
- tldD: enables, IDA PMID:22950735

protein-N-terminal amino-acid acetyltransferase activity (molecular function, GO:0004596)
- ard1: enables, IDA PMID:25728374; enables, IDA PMID:23959863

protein-N-terminal-alanine acetyltransferase activity (molecular function, GO:0008999)
- ard1: enables, EXP PMID:17511810; enables, EXP PMID:25728374

purine-nucleoside phosphorylase activity (molecular function, GO:0004731)
- SSO2706: enables, EXP PMID:7929153; enables, EXP PMID:15819883

rRNA binding (molecular function, GO:0019843)
- SSO0551: enables, IDA PMID:27084949

reverse gyrase activity (molecular function, GO:0160097)
- rgy1 (Reverse gyrase 1): enables, IDA PMID:15190074; enables, IDA PMID:16617150; enables, IDA PMID:21435345
- rgy2 (Reverse gyrase 2): enables, IDA PMID:15190074; enables, IDA PMID:16617150; enables, IDA PMID:21435345

ribonucleoside triphosphate phosphatase activity (molecular function, GO:0017111)
- SSO2230 (Probable inosine/xanthosine triphosphatase): enables, ISS

serine-type peptidase activity (molecular function, GO:0008236)
- tri (Tricorn protease homolog): enables, ISS

single-stranded DNA 3'-5' DNA exonuclease activity (molecular function, GO:0008310)
- csa1 (CRISPR-associated exonuclease Csa1): enables, IDA PMID:25200083

single-stranded DNA 5'-3' DNA exonuclease activity (molecular function, GO:0045145)
- cas4: enables, IDA PMID:23056615; enables, IDA PMID:24171432
- csa1: enables, IDA PMID:25200083

single-stranded DNA endonuclease activity (molecular function, GO:0000014)
- csa1: enables, IDA PMID:25200083

spermidine synthase activity (molecular function, GO:0004766)
- speE (Polyamine aminopropyltransferase): enables, IDA PMID:3096734

sym-norspermidine synthase activity (molecular function, GO:0050314)
- speE: enables, IDA PMID:3096734

thermospermine synthase activity (molecular function, GO:0010487)
- speE: enables, IDA PMID:3096734

threonine-tRNA ligase activity (molecular function, GO:0004829)
- thrS-cat: enables, IDA PMID:15240874
- thrS-ed: NOT enables, IDA PMID:15240874

uracil DNA N-glycosylase activity (molecular function, GO:0004844)
- udg1 (Type-4 uracil-DNA glycosylase): enables, IDA PMID:15588253

zinc ion binding (molecular function, GO:0008270)
- tldD: enables, IDA PMID:22950735

D-arabinose catabolic process (biological process, GO:0019571)
- araD: involved in, IDA PMID:16849334
- kdaD: involved in, IDA PMID:16849334

DNA catabolic process (biological process, GO:0006308)
- cas4: involved in, IDA PMID:24171432

DNA repair (biological process, GO:0006281)
- udg1: involved in, IDA PMID:15588253

DNA topological change (biological process, GO:0006265)
- rgy1: involved in, IDA PMID:15190074; involved in, IDA PMID:16617150; involved in, IDA PMID:21435345
- rgy2: involved in, IDA PMID:15190074; involved in, IDA PMID:16617150; involved in, IDA PMID:21435345

carbon fixation (biological process, GO:0015977)
- ppcA: involved in, IDA PMID:15516590

glycerol metabolic process (biological process, GO:0006071)
- glpK2: involved in, ISS
- glpK1: involved in, ISS

glycogen metabolic process (biological process, GO:0005977)
- treX: involved in, IDA PMID:18703518

isoprenoid biosynthetic process (biological process, GO:0008299)
- gdS-2: involved in, IDA PMID:11790729

negative regulation of DNA-templated transcription (biological process, GO:0045892)
- tfs4 (Transcription factor S4): involved in, IDA PMID:29203770

oxaloacetate metabolic process (biological process, GO:0006107)
- ppcA: involved in, IDA PMID:15516590

phosphorylation (biological process, GO:0016310)
- kdgK: involved in, IDA PMID:16794308

polyamine biosynthetic process (biological process, GO:0006596)
- speE: involved in, IDA PMID:3096734

positive regulation of DNA-templated transcription (biological process, GO:0045893)
- tfs1 (Transcription factor S1): involved in, IDA PMID:29203770

protein complex oligomerization (biological process, GO:0051259)
- araD: involved in, IDA PMID:16849334

protein homotetramerization (biological process, GO:0051289)
- kdaD: involved in, IDA PMID:18448118

proteolysis (biological process, GO:0006508)
- tri: involved in, ISS
- tldD: involved in, IDA PMID:22950735

spermidine biosynthetic process (biological process, GO:0008295)
- SSO0536: NOT involved in, IDA PMID:18650422
- speH: involved in, IDA PMID:18650422

threonyl-tRNA aminoacylation (biological process, GO:0006435)
- thrS-cat: involved in, IDA PMID:15240874
- thrS-ed: NOT involved in, IDA PMID:15240874

DNA-directed RNA polymerase complex (cellular component, GO:0000428)
- rpo11: part of, IDA PMID:18235446
- rpo1N: part of, IDA PMID:18235446
- rpo4 (DNA-directed RNA polymerase subunit Rpo4): part of, IDA PMID:18235446
- rpo2 (DNA-directed RNA polymerase subunit Rpo2): part of, IDA PMID:18235446
- rpo6 (DNA-directed RNA polymerase subunit Rpo6): part of, IDA PMID:18235446
- rpo1C (DNA-directed RNA polymerase subunit Rpo1C): part of, IDA PMID:18235446
- rpo3: part of, IDA PMID:18235446
- rpo5 (DNA-directed RNA polymerase subunit Rpo5): part of, IDA PMID:18235446
- rpo12 (DNA-directed RNA polymerase subunit Rpo12): part of, IDA PMID:18235446
- rpo10 (DNA-directed RNA polymerase subunit Rpo10): part of, IDA PMID:18235446
- rpo7 (DNA-directed RNA polymerase subunit Rpo7): part of, IDA PMID:18235446

catalytic complex (cellular component, GO:1902494)
- treX: part of, IDA PMID:18703518

chromosome (cellular component, GO:0005694)
- ssb (Single-stranded DNA binding protein Ssb): located in, EXP PMID:15190074

cytoplasm (cellular component, GO:0005737)
- rpl7ae (Large ribosomal subunit protein eL8): located in, EXP PMID:19036786
- rgy1: located in, IDA PMID:15190074
- rpo2: located in, ISS
- ssb: located in, EXP PMID:15190074
- rpo13: located in, ISS
- nadB: located in, ISS
- sso7d (DNA-binding protein 7d): located in, EXP PMID:27853299

extracellular region (cellular component, GO:0005576)
- malA: located in, ISS

proteasome core complex, alpha-subunit complex (cellular component, GO:0019773)
- psmA (Proteasome subunit alpha): part of, ISS

proteasome core complex, beta-subunit complex (cellular component, GO:0019774)
- psmB2 (Proteasome subunit beta 2): part of, ISS
